GO term: acyl binding
Species: Arabidopsis thaliana
Database: Gene Ontology annotations
Description: Binding to an acyl group, any group formally derived by removal of the hydroxyl group from the acid function of a carboxylic acid.
Identifier: GO:0000035
Parent terms: is a small molecule binding
Aspect: molecular function
Evidence codes: IBA biological aspect of ancestor; IDA direct assay

Genes annotated directly (4):
- MTACP-1 (mitochondrial acyl carrier protein 1): enables, IBA
- mtACP2 (mitochondrial acyl carrier protein 2): enables, IBA
- TIP1 (Ankyrin repeat family protein with DHHC zinc finger domain-containing protein): enables, IDA PMID:16100337
- mtACP3 (mitochondrial acyl carrier protein 3): enables, IBA
